Disease: West syndrome
Species: Rattus norvegicus
Database: Rat Genome Database disease ontology annotations
Description: An infancy electroclinical syndrome that is characterized by infantile spasms, hypsarrhythmia on electroencephalogram and intellectual disability.
Identifier: DOID:0050562
Synonyms: Cryptogenic Infantile Spasm; cryptogenic infantile spasms; Cryptogenic West Syndrome; Hypsarrhythmia; hypsarrhythmias; Infantile Spasm
Parent terms: is a infancy electroclinical syndrome; is a generalized epilepsy
Child terms with annotated genes: Norrie disease (3); PEHO syndrome (3)
Evidence codes: IEP expression pattern; IMP mutant phenotype; ISO sequence orthology

Genes annotated directly (71):
- Cep85l (centrosomal protein 85-like): ISO from ClinVar PMID:25741868
- Cep290 (centrosomal protein 290): ISO from ClinVar PMID:25741868
- Dync1h1 (dynein cytoplasmic 1 heavy chain 1): ISO from ClinVar PMID:18466635
- Kcnj1 (potassium inwardly-rectifying channel, subfamily J, member 1): ISO from ClinVar PMID:10611379
- Crh (corticotropin releasing hormone): ISO from CTD PMID:11341487
- Wwox (WW domain-containing oxidoreductase): ISO from ClinVar PMID:16199547; ISO from ClinVar PMID:25741868
- Cacna1e (calcium voltage-gated channel subunit alpha1 E): ISO from ClinVar PMID:17660294
- Sart3 (spliceosome associated factor 3, U4/U6 recycling protein): ISO from ClinVar PMID:37296101
- Stx7 (syntaxin 7): ISO from ClinVar PMID:26395554
- Ndufaf8 (NADH:ubiquinone oxidoreductase complex assembly factor 8): ISO from ClinVar PMID:25741868
- Abat (4-aminobutyrate aminotransferase): treatment, IMP PMID:24321005
- Afg3l2 (AFG3 like matrix AAA peptidase subunit 2): ISO from ClinVar PMID:25741868
- Gabbr2 (gamma-aminobutyric acid type B receptor subunit 2): ISO from ClinVar PMID:25741868
- Nars1 (asparaginyl-tRNA synthetase 1): ISO from ClinVar PMID:25741868
- Otx2 (orthodenticle homeobox 2): ISO from ClinVar PMID:22715480
- Cyfip2 (cytoplasmic FMR1 interacting protein 2): ISO from ClinVar PMID:21107423
- Cltc (clathrin heavy chain): ISO from ClinVar PMID:25741868
- Kif1a (kinesin family member 1A): ISO from ClinVar PMID:25741868
- Cic (capicua transcriptional repressor): ISO from ClinVar PMID:25741868
- Tra2b (transformer 2 beta): ISO from ClinVar PMID:25741868
- Mc2r (melanocortin 2 receptor): ISO PMID:19024088
- Cacna1c (calcium voltage-gated channel subunit alpha1 C): ISO from ClinVar PMID:25741868
- Vars2 (valyl-tRNA synthetase 2, mitochondrial): ISO from ClinVar PMID:25741868
- Gad1 (glutamate decarboxylase 1): ISO from ClinVar PMID:22662185
- Kif2a (kinesin family member 2A): ISO from ClinVar PMID:25741868
- Tsc1 (TSC complex subunit 1): ISO from CTD PMID:18345974; ISO from ClinVar PMID:25741868
- Gfer (growth factor, augmenter of liver regeneration): ISO from ClinVar PMID:25741868
- Afg2a (AAA ATPase AFG2A): ISO from ClinVar PMID:25741868
- Eef1a2 (eukaryotic translation elongation factor 1 alpha 2): ISO from ClinVar PMID:25741868
- Cacna1g (calcium voltage-gated channel subunit alpha1 G): ISO from ClinVar PMID:25741868
- Hcfc1 (host cell factor C1): ISO from ClinVar PMID:28492532
- Ranbp2 (RAN binding protein 2): ISO from ClinVar PMID:28492532
- Pik3ap1 (phosphoinositide-3-kinase adaptor protein 1): ISO from ClinVar PMID:17576681
- Ugp2 (UDP-glucose pyrophosphorylase 2): ISO from ClinVar PMID:25741868
- Pafah1b1 (platelet-activating factor acetylhydrolase 1b, regulatory subunit 1): ISO from ClinVar PMID:11115846
- Acsl4 (acyl-CoA synthetase long-chain family member 4): ISO from ClinVar PMID:25741868
- Scn3a (sodium voltage-gated channel alpha subunit 3): ISO from ClinVar PMID:25741868
- Gria3 (glutamate ionotropic receptor AMPA type subunit 3): ISO from ClinVar PMID:25741868
- Foxg1 (forkhead box G1): ISO from ClinVar PMID:28492532
- Cacna1a (calcium voltage-gated channel subunit alpha1 A): ISO from ClinVar PMID:10371528
- Tbc1d24 (TBC1 domain family, member 24): ISO from ClinVar PMID:25741868
- Arx (aristaless related homeobox): ISO PMID:19439424
- Pigo (phosphatidylinositol glycan anchor biosynthesis, class O): ISO from ClinVar PMID:25741868
- Stxbp1 (syntaxin binding protein 1): ISO from ClinVar PMID:18414213; ISO PMID:23409955
- Nprl3 (NPR3-like, GATOR1 complex subunit): ISO from ClinVar PMID:25741868
- Hsd17b4 (hydroxysteroid (17-beta) dehydrogenase 4): ISO from CTD PMID:16919904
- Zbtb47 (zinc finger and BTB domain containing 47): ISO from ClinVar PMID:25741868
- Pik3ca (phosphatidylinositol-4,5-bisphosphate 3-kinase, catalytic subunit alpha): ISO from ClinVar PMID:22209294
- Efhc1 (EF-hand domain containing 1): ISO from ClinVar PMID:28492532
- Atp1a3 (ATPase Na+/K+ transporting subunit alpha 3): ISO from ClinVar PMID:14499619
- Cdkl5 (cyclin-dependent kinase-like 5): ISO from ClinVar PMID:25741868
- Slc35a2 (solute carrier family 35 member A2): ISO from ClinVar PMID:25741868
- Atp5po (ATP synthase peripheral stalk subunit OSCP): ISO from ClinVar PMID:25741868
- Pomc (proopiomelanocortin): ISO from CTD PMID:10908253
- Sptan1 (spectrin, alpha, non-erythrocytic 1): ISO from ClinVar PMID:25741868
- Upb1 (beta-ureidopropionase 1): ISO from CTD PMID:18853477
- Fgfr3 (fibroblast growth factor receptor 3): ISO from ClinVar PMID:10215410
- Rft1 (RFT1 glycolipid translocator homolog): ISO from ClinVar PMID:25741868
- Cacna2d1 (calcium voltage-gated channel auxiliary subunit alpha2delta 1): ISO from ClinVar PMID:25741868
- Gldc (glycine decarboxylase): ISO from ClinVar PMID:10873393
- Col4a1 (collagen type IV alpha 1 chain): ISO from ClinVar PMID:29801666
- Wdr45 (WD repeat domain 45): ISO from ClinVar PMID:28554332
- Recql4 (RecQ like helicase 4): ISO from ClinVar PMID:12734318
- Trappc4 (trafficking protein particle complex subunit 4): ISO from ClinVar PMID:25741868
- Tsc2 (TSC complex subunit 2): ISO from ClinVar PMID:10735580; ISO from CTD PMID:18345974
- Scn2a (sodium voltage-gated channel alpha subunit 2): ISO from ClinVar PMID:18414213
- Aldh7a1 (aldehyde dehydrogenase 7 family, member A1): ISO from ClinVar PMID:25741868
- Hbb-b1 (hemoglobin, beta adult major chain): ISO from ClinVar PMID:15181845
- Mtor (mechanistic target of rapamycin kinase): ISO from ClinVar PMID:25741868
- Ccdc88c (coiled-coil and HOOK domain protein 88C): ISO from ClinVar PMID:25741868
- Cfl1 (cofilin 1): IEP PMID:24994451

Genes annotated directly: ISO from ClinVar (16):
- Afg2b (AAA ATPase AFG2B)
- Auts2 (activator of transcription and developmental regulator AUTS2)
- Chd8 (chromodomain helicase DNA binding protein 8)
- Dlg3 (discs large MAGUK scaffold protein 3)
- Hivep2 (HIVEP zinc finger 2)
- Htr2c (5-hydroxytryptamine receptor 2C)
- Irf2bpl (interferon regulatory factor 2 binding protein-like)
- Kcna1 (potassium voltage-gated channel subfamily A member 1)
- Mast4 (microtubule associated serine/threonine kinase family member 4)
- Mbd5 (methyl-CpG binding domain protein 5)
- Pgap2 (post-GPI attachment to proteins 2)
- Plcb1 (phospholipase C beta 1)
- Ralgapa1 (Ral GTPase activating protein catalytic subunit alpha 1)
- Unc13a (unc-13 homolog A)
- Zbtb18 (zinc finger and BTB domain containing 18)
- Zfp292 (zinc finger protein 292)

Further genes annotated to more specific terms (5):
- Fzd4 (frizzled class receptor 4)
- Igf1 (insulin-like growth factor 1)
- Ndp (norrin cystine knot growth factor NDP)
- Tspan12 (tetraspanin 12)
- Znhit3 (zinc finger, HIT-type containing 3)
